Disease: Jaw Cysts
Species: Rattus norvegicus
Database: Rat Genome Database disease ontology annotations
Description: Saccular lesions lined with epithelium and contained within pathologically formed cavities in the jaw; also nonepithelial cysts (pseudocysts) as they apply to the jaw, e.g., traumatic or solitary cyst, static bone cavity, and aneurysmal bone cyst. True jaw cysts are classified as odontogenic or nonodontogenic.
Identifier: DOID:9004816
Synonyms: Jaw Cyst
Parent terms: is a Jaw Diseases; is a Bone Cysts
Child terms with annotated genes: Odontogenic Cysts (13)
Evidence codes: ISO sequence orthology

Genes annotated directly (1):
- Plau (plasminogen activator, urokinase): severity, ISO PMID:20646237

Further genes annotated to more specific terms (13):
Ptch2, Sufu, Ptch1, Gli1, Smad4, Ccl7, Pth, Shh, Wbp1l, Ccl2, Smo, Gli2, Ccr2
